U2-type post-spliceosomal complex
Aspergillus nidulans FGSC A4, Gene Ontology annotations

A spliceosomal complex that is formed following the second splicing event and contains the spliced product, the excised intron, and three snRNPs, U5, U2 and U6.

Identifier: GO:0071021
Synonyms: major post-spliceosomal complex
Parent terms: is a U2-type spliceosomal complex; is a post-spliceosomal complex
Aspect: cellular component
Evidence codes: IBA biological aspect of ancestor; IEA electronic annotation

Genes annotated directly (2):
- ANIA_00632 (mRNA splicing protein PRP18): part of, IBA
- ANIA_04721 (putative RNA helicase-like splicing factor (HRH1)): part of, IEA
